Organism: Homo sapiens
Source: Harmonizome dataset TISSUES Text-mining Tissue Protein Expression Evidence Scores
Set type: tissue
Association: protein-tissue associations from automated text-mining of biomedical literature
Measurement: association by text-mining

Genes (218):
CD34, CALD1, ACHE, ENO2, CD68, BCS1L, B3GAT1, MLANA, GFAP, SYP, TH, TAC1, SS18, HBA2, CALB2, CALCA, FN1, HBA1, EWSR1, TNC, NF1, NGF, CLEC2A, CLDN1, CLDN7,
CHAT, RICTOR, MYOG, ALK, MARCHF7, NCAM1, MBP, MB, DCN, NPY, DEGS1, CNTN2, MIB1, SSX2B, NGFR, CDH7, CDH4, SNRNP27, TECTA, NAA20, EPB41L1, CD99, CDH19, LRIG2, FSCN3,
XIRP2, CAPN15, FSCN2, GAP43, XIRP1, PRG4, NXT1, PVALB, MAP1B, PGR, PHPT1, KIT, SIX3, STAB2, CNTN6, HIF3A, FAT3, FBN2, APC2, POU3F1, SLC2A1, SEMA3A, MYOD1, MAP2, GDF6,
FH, EPHA7, PCDH9, DPYSL4, PTP4A2, ROBO2, PCDH11Y, C9, BGN, FSCN1, LAX1, GRAP, GNRH1, PCDH17, PCDH11X, PMEL, HVCN1, CDH2, IK, DMD, LGALS3, F8, KRT7, MAG, FAT2,
CEBPZ, LUM, TP53, NMS, MLF1, DNAH8, MEOX1, NPS, ROBO1, VAX1, MMP13, PTPRC, RLN1, FAT4, FAT1, PCDH1, DSP, FBN1, CCT4, SIK1, TUBG1, EMX2, DERL1, TG, MYRF,
NF2, TAMALIN, NOCT, LGALS4, NCAN, USO1, BDNF, LYZ, MITF, GDF5, TRPV1, DBH, PGRMC2, PTPRZ1, SLC6A11, TLE5, ABCC2, FMOD, TAP1, PCDHGC3, SPAG7, GDF7, PCNA, HPSE2, ATXN3,
CHGA, GLE1, MRC2, CST7, SEMA5A, SPG11, MAP1A, ADGRG6, CRMP1, DCX, COL1A1, RAPH1, PMP22, INA, JAZF1, PTH2, LBX1, LSM4, VIP, TSPAN7, CNP, MDM2, CNTN1, VWF, LSAMP,
ACAN, TYR, DPYSL3, PLCB2, TLX1, PDGFRA, ILF3, PNMT, EPHB3, DKKL1, RNF112, ROBO3, EPHA4, EFEMP1, DES, FOXL2, HAVCR1, ELAVL3, SEMA3C, PTBP2, GJA1, WT1, TNMD, NTN1, DDN,
TDG, SSX1, SST, ZIC2, KRT5, BCHE, KIN, TLX3, TNFRSF8, NFKBIZ, DNM2, SOX10, DPYSL5, BCL2, PAX1, ANXA3, ELAVL2, GAL

Set: fascicle
A bundle of thin leaves of pines. (BRENDA Tissue and Enzyme Source Ontology, BTO_0004101)
